Creutzfeldt-Jakob Disease, Sporadic
Homo sapiens, Enrichr library DisGeNET

Set type: genes associated with a disease
Resource: https://www.disgenet.org

Genes (27):
ABCB6 AIF1 APP BACE1 C4BPA CARD14 CBLL2 CSF2 CTSD ENO2 GFAP GH1 GPI GRM8 HBA1 HBA2 HECTD2 LAMC2 MAPT MT-ND4 MT-ND5 MUL1 PRDX2 PRKN PRND
PRNP S100B
